# ABC-1

Organism: Homo sapiens
Source: Harmonizome dataset Klijn et al., Nat. Biotechnol., 2015 Cell Line Gene CNV Profiles
Set type: cell line
Association: gene-cell line associations by copy number variation of gene across cell lines
Measurement: copy number variation by microarray

High copy number (956):
FKBP1A RAD21L1 FKBP1A-SDCBP2 SDCBP2-AS1 NSFL1C SNPH SDCBP2 PSMF1 C20orf202 TMEM74B LOC100289473 CDH12 SIRPG SIRPD SIRPB2 SIRPB1 MIR4637 LOC100128508 LOC100506217 GUSBP1 ZFR MIR579 DROSHA MARCHF6 RSPO4
ANGPT4 FAM110A ANKH SRXN1 SCRT2 TCF15 SLC52A3 CDH10 NPR3 EXOC3-AS1 EXOC3 LOC100288152 SLC9A3-OT1 CDH18 LOC401176 MIR887 MIR4636 CTNND2 DNAH5 AHRR LOC100130746 PMCHL1 CDH6 MARCHF11 SUB1
PTPRA TPPP ADRA1D GNRH2 MRPS26 LOC729506 SLC9A3 CEP72 LOC100289308 CST11 CSTL1 MIR4456 GOLPH3 CST8 CST13P SEMA5A ZNF616 ZNF841 MIR4458 FBXL7 MIR4458HG TAS2R1 LOC285692 LINC00658 LINC00654
ZNF432 LOC643406 ZNF614 ZNF613 ZNF649 ZNF350 ZNF577 ZNF343 MAVS SPEF1 CENPB CDC25B PDZD2 AP5S1 SIGLEC1 HSPA12B PANK2 PCED1A ATRN VPS16 RNF24 MIR103A2 MIR103B2 ADAM33 TMEM239
CDH9 LINC01433 OXT RNASE3 CST9 CST3 CST9L LOC100652871 MYO10 C20orf141 GSTT1 GSTTP2 GSTT4 LOC391322 GSTT2B DDT GSTT2 DDTL HLA-DRB6 HLA-DRB1 MIR570 MIR570HG GPCPD1 ZNF836 CPXM1
MUC20 ZNF615 ADISSP GFRA4 SBNO2 SHLD1 RNASE2CP TMC2 EBF4 PDCD6 CST4 PLEKHG4B GPX4 TRMT6 MCM8 CHGB BASP1-AS1 DAP LRRN4 AP1B1 NAPB NOP56 CHEK2 MIR1292 SNORD86
SNORA51 IDH3B SNORD56 SNORD57 SNORD110 SNORD125 MIR3653 RASL10A SDHA CABIN1 EWSR1 RHBDD3 POLR2E GAS2L1 CRLS1 RETREG1 CCDC127 LRRC14B ARHGAP45 LOC100133299 BASP1 LOC100130744 EMID1 TRIO OTULIN
OTULINL PROKR2 HFM1 UPB1 ACAP2 MTMR12 ZNF622 ANKRD33B ROPN1L HLA-DRB3 HLA-DRB4 FLRT3 MIR3942 LOC100652894 SUSD2 UGT3A2 GUCD1 DNAAF9 MROH2B SPECC1L C6 CDKL4 GGT5 ANP32AP1 SNRPD3
C5orf22 LOC401177 POM121L9P MIR4279 RIMOC1 OXCT1 LOC340107 SNORD123 SNHG18 RPL37 LOC100506548 SNORD72 CARD6 ADORA2A-AS1 ADORA2A LOC340113 FBXO4 SOS1-IT1 LRRC75B TARS1 PLCXD3 PRDM9 PRKAA1 TTC33 PTGER4
C7 SOS1 HSCB MIR580 LMBRD2 TTC28 WDR70 GGT1 LOC442132 NAALADL2 SKP2 LOC388882 TMEM207 POM121L4P BCHE GMNC POM121L10P BCRP3 LOC646719 NUP155 PIWIL3 CLDN1 ZDHHC8BP TOP1P2 SLC1A3
SNAR-I C9 CPLANE1 DAB2 CCDC116 SDF2L1 IGLL1 CES5AP1 YDJC CLDN16 SERPINI2 MIR130B MIR301B PPIL2 PDCD10 SI SLITRK3 NIPBL UBE2L3 ZBBX WDR49 NAALADL2-AS3 YPEL1 NADK2 SERPINI1
GOLIM4 LRRC77P RANBP3L LOC100286925 TOP3B EGFEM1P PPM1F MIR551B RFPL1 RFPL1S ZNF808 LINC01192 PRAMENP HSP90B3P MAPK1 ZNF578 SLC6A18 MIR4789 MAP4K3 ZNF550 MIR1263 ZNF701 ZNF549 ZIK1 BMS1P20
ZNF416 SLC6A19 GNAZ ZNF772 ZNF419 ZNF773 VN1R1 OSTN NLGN1 PI4KAP2 RIMBP3C TMEM191C TCTN3 SYNDIG1 FSTL5 SLC4A11 MIR4277 ITPA STK35 VPREB1 LSP1P3 ENTPD1 PURPL LINC01194 DDRGK1
ZNF83 EGFLAM-AS2 DIPK2A CC2D2B HIC2 DNTT ZNF137P OR4K15 RIMBP3B PDYN RSPH14 SORBS1 SIRPA LZTS3 CDS2 AGR3 ALDH18A1 ZNF534 FASTKD5 EGFLAM-AS4 ADAMTS12 PCNA PCNA-AS1 LINC02899 TMEM230
UBOX5 SLC23A2 LINC01431 NXT1 GZF1 UBOX5-AS1 PLCB4 ALG3 CAMK2N2 ECE2 AP2M1 ABCF3 TGM6 TGM3 OSMR PRND LINC01020 CPZ MIR1224 VWA5B2 PSMD2 GPR78 CST1 CST2 PRNT
POM121L8P TRMT44 RASSF2 SNORD66 EIF4G1 CST5 LOC388780 CPEB3 LAMP5 DVL3 SNRPB SNORD119 CMBL FAM131A LOC100507661 LOC100131372 LOC442497 FOXL3-OT1 LOC100132705 FYB1 ADAMTS16 BTBD3 P2RX6P GHR ADCY2
AMACR SLC7A4 LRRC74B MIR649 CFAP90 SLC45A2 AVP GGT2P C1QTNF3-AMACR RXFP3 MARCHF5 CCT5 BCRP2 GDNF PRNP RPP30 PDGFA HTR7 FLJ44511 EGFLAM STAMBPL1 ACTA2 FRA10AC1 SLC35G1 PLCE1-AS1
BTAF1 NUDT9P1 VSTM1 C1QTNF3 PLSCR4 LINC00687 FASTKD3 EIF2B5 ANKRD1 ATPSCKMT BNIP3 PLOD2 FGFBP3 ANKRD22 KLHL6 CLCN2 JAG1 BMPR1A PIPSL CNNM1 PANK1 SELENOP CCDC152 SEL1L2 MTRR
MMRN2 PLCB1 YEATS2 MAP6D1 FERMT1 LIPK POLR2H PAK5 GOT1 MIR107 LIPF LGI1 TNKS2 PTEN ADIRF ADIRF-AS1 SNCG UTS2B LIPN LIPJ PLSCR1 PARL LIPM KLHL24 TNKS2-DT
KLLN THPO MIF-AS1 ATAD1 PLSCR2 CHRD GP5 LOC440981 MINPP1 TMEM44-AS1 P3H2 MIR4448 NDUFAF5 SDHAP2 MASP1 MECOM LOC439994 NUTM2A NUTM2A-AS1 LOC100508227 NUTM2D FAM245A MIR4678 RNU105B LOC100131635
BMP2 BCL6 DGKG ABCC5 CFL1P1 NMD3 AGAP11 HTR3D SHLD2 GLUD1 FAM25A PLCE1 APOD RARRES1 PPP1R2 B3GNT5 RTP1 SLX4IP TM4SF19 TM4SF19-DYNLT2B ISM1 HTR3E RTP4 SCHIP1 PAPSS2
SLC51A HTR3C MIR3199-1 MIR3199-2 ABCC5-AS1 LOC100505515 LINC00885 ZDHHC19 MCF2L2 SPTLC3 B3GALNT1 TTC28-AS1 PPM1L RTP2 GFM1 ENTPD1-AS1 PLSCR5 ISM1-AS1 ESF1 DYNLT2B PCYT1A PITPNB LXN LOC100287290 RPL39L
IQCJ-SCHIP1 SPTSSB TASP1 HAO1 UBXN7 MIR16-2 MIR15B TRIM59 SMC4 SNAP25 VPS8 LOC339593 SNAP25-AS1 ZDHHC11 IFT80 HCN1 ETV5 C3orf80 TMX4 TERT SHOX2 LHFPL7 CRYGS DNAJB11 TBCCD1
LOC100507391 FAM43A LOC729915 RICTOR C3orf70 SST OTOL1 LAMP3 MAGEF1 CCDC39 ATP13A3-DT BRD9 TNK2 GRK3 DNAJC19 LOC100507033 MIR3919 FXR1 MKKS RSRC1 BDH1 NMRAL2P MFSD1 LOC100128531 LOC100505710
ST6GAL1 KIAA1671 MLF1 TNK2-AS1 LOC100129516 LPP MBNL1 MAP3K13 ATP13A3 EHHADH-AS1 TMEM14EP SMCO1 LOC100507642 IGF2BP2 MIR548AQ RNF168 IL12A SNHG33 FGF12 AHSG EHHADH LOC253573 IGF2BP2-AS1 DPH6 FGF10
TRA2B IQCJ SOX2 NUDT13 TMEM41A MRPS30 LOC100506674 ZDHHC11B FETUB TRIP13 LPP-AS2 MRPS16 DNAJC9 SENP2 FAM149B1 ANXA7 ANKEF1 MCCC1 CFAP70 NRROS KPNA4 CLDN11 HRG FLJ42393 RPL35A
LIPH PPP3CB MSS51 TTC14 SOX2-OT HINT3 SCARNA7 P4HA1 DNAJC9-AS1 FNDC3B SEC62 LOC100128164 FPR3 CCDC117 ECD LINC01208 MBNL1-AS1 FLJ46066 CRYBB3 LOC100505609 FBXO45 XBP1 TFRC MN1 KREMEN1
LUM KERA DCN LINC01014 WDR53 TIPARP-AS1 ARL14 CCNL1 EPYC CRYBB2 BCR HES1 MYO18B SAMD7 LINC00880 SLC66A1LP MIR28 LINC00881 LINC01511 LINC00886 MIR4797 GPR160 TIPARP PA2G4P4 VEPH1
SKIL LINC00615 CCER1 SGSM1 ADIPOQ LRRIQ4 PTX3 ADIPOQ-AS1 CRTAC1 LOC647323 LOC100505902 LINC00578 DPPA2P3 LRRC31 LOC100507657 SDHAP1 CLPTM1L IRX1 PRKCI ZNF639 MYT1L MB21D2 MFN1 MIR569 MELTF
SNORA81 SNORA63 SNORD2 EIF4A2 MIR1248 RFC4 SNORA4 KITLG ZNRF3 DCUN1D1 GNB4 KCNMB2 DLG1 SLC2A2 MYNN NIPSNAP1 DRC9 KNG1 LRRC34 MELTF-AS1 SUCNR1 AADACP1 PIK3CA ACTRT3 TERC
AADAC PHC3 ATP13A5 KCNMB3 NF2 ZMAT3 USP13 SLC7A14 THOC5 MTMR6 NEFH ATP11B PLA2G12B OIT3 PXDN PIGZ AADACL2 TNIK ZNRF3-AS1 CEP19 LMO4 SMOX LOC648691 NEUROG3 ICE1
PAK2 PEX5L PLAAT1 C22orf31 NDUFB5 SEZ6L RAB36 MGC2889 DLG1-AS1 LMLN NUP58 RNU6-42P CABP7 FAM241B PIGX SLC6A3 NCBP2AS2 TPRG1 PEX5L-AS2 LEKR1 LOC100508046 LOC400879 OR11H1 POTEH MIR4457
MAPKAPK5-AS1 CEP290 GGTLC2 POM121L1P PLD1 TMTC3 PRAME IGLL5 IGLC1 LOC642426 OR11H12 ZNF280A MRPL47 MIF ACTL6A MACROD2 ZNF280B LINC01019 MIR650 FBXW4P1 MIR4751 ATF5 NDUFS6 CYP2E1 MIR1827
LINC01364 OR4K1 RPL22L1 RLIG1 ACTR6 OPA1-AS1 OPA1 SLC2A11 MRPL36 LOC645949 CPAP DERL3 TPRG1-AS2 NCBP2 MYT1L-AS1 TRAFD1 DEPDC4 CCDC50 EIF5A2 SMARCB1 NAA25 GOLGA2P5 FAM157A ZC3H11D RMST
MIR1251 MIR135A2 CHCHD10 C22orf15 MMP11 VPREB3 TPTE2P1 ALX1 NUP62 USP18 MAPKAPK5 SLC25A3 IL1RAP ZNF70 SNORA53 CD8B BLTP3B MIR3657 TMEM212 TMEM116 ERP29 EIPR1 GGT3P LOC642643 LOC727983
SIGLEC11 CYP11B1 EEA1 TP53TG3B TP53TG3C LOC647208 RGL4 P2RX6 RNU6-78P LPCAT1 SENP5 ADAM1A IKBIP LOC100287541 GUSBP11 OR4K5 ATP2B1-AS1 TUBA8 LOC100506858 PYDC2 LOC100652901 SPATA16 OR4Q3 PLEKHG7 LRP5L
SLC6A10P IL4I1 MIR4750 ATP2B1 PTOV1 MIR4749 APAF1 PAWR OR4M1 PDE6C PNKP FUZ MED25 ANAPC1P1 HSFY1P1 OR4K2 SIGLEC16 OR4N2 TBC1D17 CPT1C BARHL2 GML FGD6 AMER2 PTOV1-AS1
AKT1S1 LRRIQ1 CRYBB2P1 MIR4324 SNORD35B RPS11 SCAF1 IRF3 BCL2L12 SNORD35A HRC PRMT1 ADM5 MIR5088 SNORD34 SNORD33 LOC149351 RPL13A MIR150 POC1B NR2C1 ZNF644 ALDH16A1 FLT3LG SLC6A16
LOC728084 TRPM4 PABPC3 COLEC11 ATP6V1E1 PTH2

Low copy number (632):
APOL5, RBFOX2, SPHK1, FCGR2A, PRPSAP1, UBALD2, QRICH2, UBL7, NDE1, ABCC1, ABCC6, BMERB1, ERCC4, MIR3179-1, LOC100288162, MIR3180-1, NPIPA1, MIR3670-1, MIR3670-2, MIR3180-4, RRN3, NOMO1, MIR484, MARF1, NOMO3,
MRTFB, MIR1972-2, MIR1972-1, NTAN1, MIR4718, ABCC6P2, PDXDC1, PLA2G10, NPIPA2, NPIPA3, LOC100652777, BFAR, NPIPA5, CPPED1, LOC100129781, MIR365A, MIR193B, SHISA9, PARN, SLC13A2, SARM1, SLC46A1, SEBOX, POLDIP2, MIR4723,
VTN, VMA12, TNFAIP1, IFT20, SH3GL1P2, CORO6, MPV17L, LRRC37BP1, UBE2O, UBL7-DT, TP53I13, ANKRD13B, GIT1, ABHD15, TRAF4, FAM222B, PIK3R3, TMEM97, SUZ12P1, MIR361, KRT18P55, MAST2, CRYBA1, NUFIP2, SEPTIN3,
MIR33A, LOC399491, PKD1P1, MIR3179-2, MIR3180-2, WBP2NL, SMIM45, SHISA8, CENPM, TNFRSF13C, MIR378I, CPNE6, PCK2, NRL, CARMIL3, HSPA6, DHRS4L1, OGFRP1, TCF20, GADD45A, GNG12, TBC1D29P, NFAM1, NDUFA6-DT, POLDIP3,
RRP7BP, ATP5MGL, CYB5R3, RNU12, NAGA, ARFGAP3, A4GALT, RRP7A, SERHL, CYP2D7, CEP20, PSMB5, PHETA2, SMDT1, NDUFA6, ZCCHC17, SSH2, TEFM, TAOK1, DHRS2, MYO18A, MIR4523, PACSIN2, SLC7A8, MPPED1,
COPRS, FA2H, EFS, MIR4515, GLG1, GOSR1, SREBF2, SLC6A4, BLMH, TMIGD1, CPD, NSRP1, MIR423, MIR3184, EFCAB5, OXA1L, MLKL, MIR4707, C14orf93, HAUS4, SLC22A17, HOMEZ, BCL2L2, PPP1R3E, PABPN1,
BCL2L2-PABPN1, LINC00596, DHRS4-AS1, RFWD3, DHRS4, BTBD1, ADAP2, CRLF3, DPRXP4, RNF135, ATAD5, RNF212B, GZMM, BIK, MEIS2, TTLL1, LOC100506679, UTP6, SNRNP40, EFCAB6-AS1, SERHL2, DHRS4L2, MIR4725, MIR365B, TSPO,
MCAT, MIR193A, NADK, CDIN1, CSNK1A1P1, NGDN, AJUBA, MMP23A, MYH11, ERAL1, IGFBP7, KISS1R, LOC285740, SLC7A7, IGFBP7-AS1, R3HDM4, SPMAP2L, HOPX, ARL9, POLR2B, NOA1, CDC34, SPINK2, CYP2D6, MIR4724,
REST, MIR4510, LOC100507480, TMEM259, EFCAB6, GRIN3B, TPGS1, WDR18, SRP72, MIR4733, LOC646021, PARVB, LOC400590, SEMA7A, ARID3A, BSG, PNPLA3, PARVG, RTL6, SIRAL2, SAMM50, PPAT, PAICS, LINC00207, TRMT61A,
SULT4A1, ATXN10, UPK3A, NUP50-DT, HCN2, CKB, RIBC2, NUP50, LINC00229, PNPLA5, PTBP1, MIR4745, MED16, AZU1, MIR3187, PLPPR3, CFD, PALM, FSTL3, RNF126, POLRMT, FGF22, PRSS57, WNT7B, SLC16A1,
AKR7A2P1, ARHGAP8, CDK11A, PRR5, SLC35E2B, MARK3, RAB11FIP4, MISP, DEPDC1B, MIR4762, POLA2, MIRLET7BHG, CDC42EP2, DPF2, PRR5-ARHGAP8, SLC35E2A, ELANE, PRTN3, MIR3619, FRMD8, SLC25A45, TIGD3, TTC38, GTSE1-DT, GTSE1,
PKDREJ, TRMU, CDPF1, PPARA, NEAT1, MIRLET7A3, MIRLET7B, MIR4763, NEK8, MIR612, MIR1302-11, WASH5P, LINC01002, OR4F17, FAM138F, LOC730668, PRR34-AS1, PRR34, LINC00899, PSMB11, SMC1B, LYRM7, HINT1, MLC1, MOV10L1,
TTLL8, PANX2, SELENOO, TRABD, LINC00898, SHISAL1, PLPP2, LPEQ6126, PART1, TUBGCP6, MYH7, MIR208B, MYH6, MIR208A, ELOVL7, LOC339685, LOC100128908, IL17REL, SLC16A1-AS1, CMTM5, LOC100507855, PIPOX, TAFA5, HDAC10, CEBPE,
SEZ6, DHRS13, PHF12, NF1, SPAG5, FOXN1, PIGS, UNC119, ALDOC, FLOT2, C14orf119, SPAG5-AS1, RSKR, BLTP2, CHKB, CHKB-DT, CPT1B, CHKB-CPT1B, SYCE3, LOC642852, MAPK8IP2, ARSA, KLHDC7B, TYMP, NCAPH2,
LMF2, CIMAP1B, SCO2, ADM2, MIOX, MAPK12, MIR4535, MAPK11, LOC284933, LTB4R2, CIDEB, LINC01310, AASDH, MIR3201, MIER2, LTB4R, SPACA7, SDF2, MIR4732, MIR451B, MIR451A, MIR144, SUPT6H, SBF1, LOC145845,
IL25, DPH6-DT, NOP9, NALCN-AS1, SLC15A1, DHRS1, SNORD4B, SNORD4A, TLCD1, SNORD42B, SNORD42A, RPL23A, PROCA1, RAB34, PLXNB2, ATP11AUN, ANKRD10, EVI2A, PRECSIT, ACIN1, ABCC4, JPH4, ANKRD10-IT1, TUBGCP3, UBAC2,
DCAF11, CLTB, MMP14, NALCN, MBNL2, METTL21EP, ING1, TGDS, MIR623, FKSG29, LRTM3, GGACT, LOC100507654, RBM23, DENND6B, ERCC5, MYO16, DCT, CLDN10-AS1, BIVM-ERCC5, MYO16-AS1, TEX30, OMG, EFNB2, BIVM,
EVI2B, PCCA-AS1, POGLUT2, MIR2681, ZIC2, SOX1, ZIC5, TMTC4, GPC6, MIR4705, ITGBL1, PPP6R2, LINC00315, ARGLU1-DT, SLC10A2, CLDN10, LAMP1, ARGLU1, CUL4A, LINC00443, GRTP1, TPP2, METTL21C, LINC00460, NALF1,
REM2, LRP10, IPO5, RAP2A, FGF14, DZIP1, GPR180, MIR4306, UBAC2-AS1, FBLN1, CDH24, MRPL52, CELSR1, TM9SF2, CLYBL, TMEM255B, PCCA, LINC00552, GRK1, GAS6-AS1, GAS6-DT, GAS6, IRS2, GALNS, FGF14-AS2,
GPR183, OXGR1, FGF14-IT1, DAOA-AS1, DAOA, GPC6-AS2, LINC00343, GPR18, GOLGA8B, MIR1233-2, DNAJC3, DNAJC3-DT, LINC00359, RNU6-83P, HS6ST3, SCUBE1, RNF113B, PRMT5-AS1, PRMT5, MIR1267, LIG4, TNFSF13B, ABHD13, RABGGTA, MIR3170,
THTPA, AP1G2, UPF3A, CDC16, DOCK9, MIR548AR, MIR4502, MIR4501, LINC00379, ZFHX2, MIR18A, MIR92A1, MIR17, MIR20A, MIR19A, MIR17HG, MIR19B1, TGM1, GPC5, SOX21, UGGT2, RNF31, GPC5-AS1, MIR548AS, IPO4,
RBFOX1, NEDD8, NEDD8-MDP1, CHAMP1, LINC00221, CHMP4A, TTLL12, TSSK4, MDP1, TM9SF1, APOBEC3B, IRF9, GMPR2, TINF2, LINC00410, PSME2, REC8, RNU6-75P, LINC00353, ABHD4, COL4A1, FARP1, EMC9, PTPRD, NAXD,
LINC00433, MIR622, ARHGEF7, SLITRK5, FITM1, PSME1, LINC00559, LINC00333, LOC100653245, MIR4500, MIR4500HG, KIF26A, LOC100134256, SHANK3, LOC100653084, MIR3687-1, MIR3648-1, TEKT4P2, OR4F21, TBC1D22A, SNX29, ZCCHC3, CERK, SLC25A24, C20orf96,
RCL1, UGT2B17, PPY2P, RAB20, PYY2, CDK14, RNF157, CCM2L, POFUT1, LINC01242, TSPYL3, PLAGL2, CDC42SE2, XKR7, CCDC134, MIR1825, GSR, UBXN8, PDRG1, MYLK2, TM9SF4, MAP1LC3BP1, HCK, RPL23AP82, RABL2B,
FOXS1, MIR4507, TPX2, SAXO1, LINC00452, ACR, NRSN2-AS1, TTLL9, DUSP15, SOX12, LOC646813, BCL2L1, MIR3193, COX4I2, ID1, ACER2, CARS2, NOL4L, TNFAIP2, LINC00028, HM13, MCTS2, HM13-AS1, REM1, DEFB124,
NLK, NRSN2, LINC00605, KIF3B, MLLT10, ADIPOR2, DEFB122
